# Infection of the eye

Organism: Homo sapiens
Source: Enrichr library PheWeb 2019
Set type: genes mapped to variants associated with a trait
Resource: http://pheweb.sph.umich.edu/

Genes (25):
AGAP1, BMPR1B, CACNA1E, CDH11, CKMT2, CLEC2D, DBF4, FIGN, FTCD, KIRREL1, KLRB1, LARGE1, MIR3667HG, ODF2L, RBFOX1, RBL1, RFX2, SGCG, SH3BP4, SOCS3, SPINK2, TCERG1L, TMEM179, ZCCHC9, ZNF648
